# Middle Cerebral Artery Thrombosis

Organism: Homo sapiens
Source: Harmonizome dataset DisGeNET Gene-Disease Associations
Set type: disease
Association: gene-disease associations curated from genetic association studies
Measurement: genetic association by data aggregation from genome-wide association and other genetic association studies

Genes (35):
IL11, SOD2, ADORA1, CXCL2, CCL7, FGF21, PLAU, C3, CCL2, NGF, PLAT, TNFAIP6, STAT3, IL6ST, IL22, SPHK2, HSPD1, PLD1, S100A5, MMP9, ALOX5, IL6R, XDH, JUNB, EDN1,
FOS, IL6, SMOX, ICAM1, SERPINH1, GABRA6, ATF3, IL1B, CXCR2, IGF1

Link: https://www.disgenet.org/browser/0/1/0/C0740376
